# ZFP37 (ZFP37 zinc finger protein)

Organism: Homo sapiens
Source: ChEA3, ARCHS4 co-expression library
Content: the 300 genes whose expression follows the factor's most closely across public RNA-seq samples

Co-expressed genes (300):
STMN1, RAB9B, MLLT11, SOX11, HDAC2, TUBA1A, TTC3, KIAA0408, FNBP1L, SRGAP3, NREP, GRK4, MARCHF6, ZNF620, AASDHPPT, PFN2, ZNF713, SLC1A6, WNK3, GDAP1, ZC2HC1A, KLHL7, DPYSL2, CXADR, SOX4,
CRMP1, MSANTD1, CCDC90B, MAP1B, SMIM18, GSTA4, SSBP2, RUNX1T1, FAM110B, ZNF585A, IFT81, GNG2, WSB1, ATAT1, UPF1, DCX, GPR137C, ZNF91, LDAH, SZRD1, U2AF2, DRAXIN, MORF4L1, SANBR, TCF4,
NYAP2, FZD3, PPP6R1, RGS12, MAPK10, SUGT1, FXYD6, REEP1, HNRNPL, ATXN7L3, LRRC49, WDR1, CSRNP3, APH1A, INPPL1, RTN1, NOP9, ZBTB8B, SWSAP1, ISY1-RAB43, DPYSL5, TUBB2B, NXPH1, MINK1, PAK5,
ZNF568, RAB1B, AKAP9, TLN1, RAB35, MOGS, NUCB1, ARRDC3, HDGF, FGF13, PMS1, HNRNPUL1, PGAP1, TCF23, GRIA1, NACC1, MAGI2, EIF4G1, MYT1L, AKT1, MAP2, BLTP2, NOVA1, RAB5C, SCN3A,
ZNF626, SYT14, RO60, ZNF674, MYEF2, DAAM1, MYH9, FLII, MAGED4B, PBX2, FAXC, ZNF536, TMEM68, SPATA6L, MSANTD3-TMEFF1, SUPT6H, PAK3, GANAB, FAM221A, TRIM36, PCDHB2, PRKCSH, JPT1, PDE1A, RUFY2,
ZNF738, ACTL6B, ZDHHC15, PRRC2A, NELFB, PPP1R9B, ZNF566, KCNV1, NAP1L3, BAG6, CD200, DNM2, SATB2, ZNF254, TMSB15A, PPP1R9A, ANXA11, BEX1, SDF4, TRAF7, MAP3K13, LRRC59, FOXG1, MGAT4B, TMEM259,
FBRS, EPHA5, VN1R76P, ZNF69, ZNF829, PCDHA4, ELAVL4, RPL12, PRPF19, FAM227A, CHMP4B, FAM120A, CSNK1G2, GRIA4, PCDH11Y, JAKMIP2, FEZ1, SLC24A2, CADM1, P4HB, LRRTM4, NFE2L1, PLCE1P1, SRP9, ZNF382,
TMEM108, ZNF969P, SRSF6, ZDHHC5, SMARCD2, TAOK2, INA, TRIM25, ZNF250, ZNF814, CRPPA, DAZAP1, PHACTR3, USP49, CENPB, RUFY3, RNFT2, HTN1, ACVR2A, TMEM35A, LAMP1, ZNF543, ZNF793, ZNF883, NBEA,
GET1, HNRNPUL2-BSCL2, ELF4, PCDHB13, EHBP1L1, NIM1K, EPHA3, PDS5B, SND1, RAB18, PCNX3, GNB2, ZNF286A, PPFIA2, GPRASP3, ORC4, INTS1, PCDHA10, PNPLA6, ARF3, TCEAL7, PJA1, GLYR1, MSN, HYKK,
ZBTB7B, SH3BP5L, TMC2, ST8SIA2, ICA1L, ZNF286B, SART1, SNRNP70, ARHGDIA, TM2D3, ZNF677, CLASP2, ZNF598, SMG5, NXNL2, XKR4, LASP1, GCN1, TRAPPC2, ANKRD36, RSPRY1, PIEZO1, MTA2, AMD1P4, LHFPL5,
LINC02210, ACIN1, DLX6, GAD1, FCSK, PTBP2, PCDHB16, DNAJC18, KDM5C, NRXN3, CLUH, OGFR, CERS2, ERF, ZNF480, ROBO2, ASXL3, NUDT3, TRIM28, RAPGEF1, EEF2, CPT1C, MAPKAPK2, GNAI2, ZNF519,
TULP4, MLEC, KLHL28, ETNK1, CRYZL1, KBTBD6, SEPTIN9, TAGLN3, EFCAB6, ZNF708, UBE2Q2P2, THAP6, HDLBP, CALM2, PLEKHM2, EIF3B, IZUMO2, YPEL1, KIF21A, GRK2, MAPK1IP1L, IMMP1L, BLCAP, CTDNEP1, NOL4
